regulation of Rac protein signal transduction
Gallus gallus, Gene Ontology annotations

Any process that modulates the frequency, rate or extent of Rac protein signal transduction.

Identifier: GO:0035020
Parent terms: is a regulation of small GTPase mediated signal transduction
Regulates: regulates Rac protein signal transduction
Child terms with annotated genes: negative regulation of Rac protein signal transduction (2); positive regulation of Rac protein signal transduction (8)
Aspect: biological process
Evidence codes: IBA biological aspect of ancestor; IEA electronic annotation; ISS sequence or structural similarity

Genes annotated directly (4):
- ARF6 (ADP ribosylation factor 6): involved in, ISS; IEA
- ARHGAP17 (Rho GTPase activating protein 17): involved in, IBA
- OGT (O-linked N-acetylglucosamine (GlcNAc) transferase): involved in, IEA
- SH3BP1 (SH3 domain binding protein 1): involved in, IBA

Further genes annotated to more specific terms (10):
MUSK, TNS3, LRP4, DOK7, TEK, PIK3CG, LAMA1, ARHGAP44, ARHGAP24, SRC
